4-Benzyloxyphenol
Homo sapiens, DSigDB

Evidence: PubChem bioassay activity

Targets (6):
- AR (androgen receptor): Ratio Potency (uM) 41.1261 uM
- TDP1 (tyrosyl-DNA phosphodiesterase 1): Potency 4.0358 uM
- NFE2L2 (NFE2 like bZIP transcription factor 2): Potency 21.2276 uM; Ratio Potency (uM) 21.2276 uM
- ESR1 (estrogen receptor 1): Potency 8.0414 uM; Potency 9.482 uM; Potency 11.4428 uM; Ratio Potency (uM) 11.4428 uM
- PPARG (peroxisome proliferator activated receptor gamma)
- CYP1A2 (cytochrome P450 family 1 subfamily A member 2)
